# MS751

Organism: Homo sapiens
Source: Harmonizome dataset Sanger Dependency Map Cancer Cell Line Proteomics
Set type: cell line
Association: gene-cell line associations by differential expression of genes across cell lines
Measurement: protein expression by mass spectrometry

cell line derived from Cervical Carcinoma Metastasis (Cell Model Passports, SIDM00638)

Higher abundance (98):
ACADM, ADIRF, AFG3L2, AIFM2, ALDH2, ALDH3A2, ALDH7A1, ALKBH4, ANXA8L1, ARID3A, ATAD1, ATP1B3, BAG3, CISD1, CLPX, CLTB, COASY, COBL, COQ9, CPS1, DBT, DDX56, DHCR24, DHTKD1, DLD,
DNAJC17, ECI1, EGFR, EPPK1, ERC2, FAM120C, FBXO2, FECH, GHITM, GLDC, GM2A, GOT2, HADHA, HADHB, HARS2, HEXA, HPDL, HSPA2, IDH3A, IDH3B, IDI1, IMMP2L, IRF6, ITGA1, KRT13,
L1CAM, LACTB2, LGALS3BP, MAP7, MBD2, MFN2, MORF4L1, MRC2, MTCH1, NYX, OGDH, OGDHL, PC, PDCD4, PMPCA, PTGS1, PURB, RAB4A, RDH13, RHOB, RHOT2, RNASET2, SCARB1, SCCPDH, SCO1,
SCYL2, SDF2L1, SDHB, SFXN1, SLC3A2, SLC7A5, SNCG, SPINK6, SPINT1, STEAP4, TACC2, TFB2M, TGFBR1, THOC3, TKT, TMED3, TMED4, TRAP1, TSPYL1, TXNRD2, UBR5, WDR55, ZNF462

Lower abundance (98):
ADAMTS1, AKAP8, AMPH, ANKRD28, ARSB, ATF4, ATF7IP, ATP11C, BCS1L, C19orf25, CAB39, CAB39L, CALCA, CAMK2D, CBX5, CCND3, CDC20, CDK18, CDK5RAP2, CHCHD5, CKAP2, CYP2S1, DAAM1, DHPS, DKK3,
DNAH5, EIF1AD, ELMO2, ERAP1, ERCC5, FAM32A, FAT1, FMNL2, GAB1, GALNT7, GCFC2, GGA1, GGPS1, GGT7, GLS2, GLTP, GMPPA, GPR82, GSTZ1, HMMR, ICAM3, KDM4A, LDAH, MAP2K2, MIEF1,
MTRF1L, NCOA7, PADI2, PAK2, PALS2, PAPSS1, PCDHGB7, PCSK6, PER1, POLDIP3, PRKAA2, PSRC1, PTPN23, PTPRE, PYCR1, RAB2B, RAP1GDS1, RBPJ, RNF25, RUNX1, S100A4, SCAMP1, SCAP, SCRN3, SGTB,
SIX4, SLC12A7, SLC7A2, SMAD2, SMYD3, SNRPB, SNX24, SRD5A3, STARD3NL, STAU1, TARBP1, TFPT, TMEM184C, TMX4, TNPO2, TOLLIP, TRIP12, TRMT2B, TSSC4, URI1, VASN, WDR27, ZMYM2

Link: https://cellmodelpassports.sanger.ac.uk/passports/SIDM00638
